Gene list: nephrocalcinosis
Species: Homo sapiens
Database: Harmonizome dataset HPO Gene-Disease Associations
Link: http://compbio.charite.de/hpoweb/showterm?id=HP:0000121
Set type: phenotype
Association: gene-phenotype associations by mapping disease genes to disease phenotypes
Measurement: association by data aggregation

Genes (37):
ABCC6 AGXT ALMS1 ALPL ATP6V0A4 BAZ1B CASR CLCN5 CLDN16 CLDN19 CLIP2 COL4A3 CYP24A1 DYNC2I2 ELN FAH FAM20A FGF23 GALNT3 GTF2I GTF2IRD1 KCNJ1 KL LIMK1 MEFV
OCRL PIGT PTH1R RFC2 SBDS SLC12A1 SLC4A1 SRCAP STRADA TBL2 VIPAS39 VPS33B
